Gene set: decreased circulating sodium level
Species: Mus musculus (genes given as human orthologs)
Database: Harmonizome dataset MPO Gene-Phenotype Associations
Link: http://www.informatics.jax.org/searches/Phat.cgi?id=MP:0005634
Set type: phenotype
Association: gene-phenotype associations from phenotyping studies of knockout mice
Measurement: association by various assays depending on phenotype

Genes (27):
SCNN1B, WWOX, FARSA, MAP3K1, MOCS2, SLC4A4, DUSP4, FHL1, ALDH16A1, DNASE2B, ACSBG2, SIRT2, GNA11, SLC26A3, SMYD2, WTAP, C1orf198, BSND, BRPF1, RPE65, SCNN1G, NR3C2, PER2, TXNIP, GAR1,
CD200, MTA1
